Polyp of female genital organs
Homo sapiens, Enrichr library PheWeb 2019

Set type: genes mapped to variants associated with a trait
Resource: http://pheweb.sph.umich.edu/

Genes (23):
AMPH ANAPC10 ANKRD27 CHRM3 CXCR2 DDHD1 DIRC3 GRM5 GRM7 HRH2 KAT2B MACROD2 MRPL3 NTF3 PAPSS1 PKD2 SLC10A2 SLC1A1 SLC7A11 SORCS2 SRFBP1 TRPC3 VCAM1
